# intracellular sterol transport

Organism: Bos taurus
Source: Gene Ontology annotations
Aspect: biological process
Evidence codes: IEA electronic annotation

The directed movement of sterols within cells.

Genes annotated directly (2):
- NPC2 (NPC intracellular cholesterol transporter 2): involved in, IEA
- ARV1 (ARV1 homolog, fatty acid homeostasis modulator): involved in, IEA

Further genes annotated to more specific terms (21):
SCP2 TPCN2 OSBP OSBPL2 LDLR VPS54 PIP4K2A OSBPL1A RILP ABCA1 NPC1 GRAMD1C VPS4A STARD4 VPS53 VPS52 RELCH ABCG1 ARL8B STAR VPS51

Identifier: GO:0032366
Parent terms: is a sterol transport; is a intracellular lipid transport
Child terms with annotated genes: intracellular cholesterol transport (22)
